Organism: Caenorhabditis elegans
Source: WormEnrichr library GO Biological Process 2018
Set type: genes annotated to a Gene Ontology biological process

Genes (46):
abt-1, csr-1, dcr-1, drh-1, drh-3, drsh-1, ego-1, ergo-1, eri-1, eri-7, gfl-1, haf-2, haf-6, haf-9, henn-1, hrde-1, mrp-1, mut-14, mut-16, mut-7, nrde-1, nrde-2, nrde-3, nrde-4, nyn-2,
pgp-11, pgp-4, rde-1, rde-12, rde-2, rde-3, rde-4, rde-8, rrf-1, rrf-2, rrf-3, sid-1, sid-2, sid-3, sid-5, smg-2, smg-5, smg-6, T23G4.2, wht-1, zfp-1

Gene list: RNA interference (GO:0016246)
